Organism: Mus musculus
Source: miEAA, miRWalk Diseases mature

microRNAs (1):
mmu-miR-122-5p

microRNA set: Hemochromatosis
